BBS2 (Homo sapiens): relations recorded in curated interaction databases

BBS2 interacts with ABLIM3 (BioGRID) [PMID 33961781]; ACY1 (IntAct) [PMID 18000879]; ALDOB (IntAct/BioGRID) [PMID 18000879]; ARL6 (IntAct) [PMID 22139371]; ATG16L1 (BioGRID) [PMID 37689310]; BBIP1 (IntAct) [PMID 22500027]; BBS1 (IntAct/DIP/BioGRID) [PMID 17574030, 20080638, 22500027, 27173435, 28514442, 33961781]; BBS10 (DIP) [PMID 20080638]; BBS12 (IntAct/DIP) [PMID 20080638]; BBS4 (IntAct/DIP/BioGRID) [PMID 17574030, 19081074, 20080638, 22139371, 22500027, 25552655 and 1 more]; BBS5 (IntAct/DIP/BioGRID) [PMID 17574030, 20080638, 22500027, 25552655, 27173435, 28514442 and 1 more]; BBS7 (IntAct/DIP/BioGRID) [PMID 17574030, 20080638, 22500027, 27173435, 28514442, 29039417 and 1 more]; BBS9 (IntAct/DIP/BioGRID) [PMID 17574030, 20080638, 22139371, 22500027, 27173435, 29039417]; BHMT (IntAct/BioGRID) [PMID 18000879]; C2CD3 (IntAct) [PMID 24997988]; CALM2 (IntAct) [PMID 25552655]; CCDC28B (IntAct/DIP) [PMID 16327777]; CCT2 (IntAct/DIP) [PMID 20080638, 22500027]; CCT3 (DIP) [PMID 20080638]; CCT4 (DIP) [PMID 20080638]; CEP290 (IntAct) [PMID 25552655]; CLUAP1 (IntAct/BioGRID) [PMID 27173435, 29615496]; CNOT7 (BioGRID) [PMID 29395067]; COMMD5 (BioGRID) [PMID 33961781]; DISC1 (IntAct) [PMID 31413325].
BBS2 interacts with DNAJB2 (BioGRID) [PMID 33957083]; EEF1A1 (IntAct/BioGRID) [PMID 18000879]; ENDOV (BioGRID) [PMID 26186194]; EPAS1 (IntAct/BioGRID) [PMID 18000879]; EXOC7 (IntAct/BioGRID) [PMID 18000879]; FAM167A (BioGRID) [PMID 33961781]; FBXW5 (BioGRID) [PMID 33961781]; FHOD1 (IntAct/BioGRID) [PMID 18000879]; FLOT1 (IntAct) [PMID 18000879]; FNDC3B (IntAct/BioGRID) [PMID 32296183]; GLIS2 (BioGRID) [PMID 24500717]; GUCY1B1 (IntAct/BioGRID) [PMID 28514442, 33961781]; HNRNPF (IntAct/BioGRID) [PMID 32296183]; HSCB (IntAct/BioGRID) [PMID 18000879]; IQCB1 (IntAct) [PMID 25552655]; KLHL14 (BioGRID) [PMID 33961781]; KRT18 (IntAct/BioGRID) [PMID 18000879]; LMO4 (IntAct/BioGRID) [PMID 32296183]; LPCAT1 (BioGRID) [PMID 26186194]; LZTFL1 (IntAct/BioGRID) [PMID 22072986, 26186194, 27173435, 28514442, 33961781]; MAP2K2 (BioGRID) [PMID 33961781]; MDFI (IntAct/BioGRID) [PMID 25416956, 32296183]; MIGA2 (BioGRID) [PMID 33961781]; MKKS (IntAct/DIP) [PMID 20080638, 22500027]; NME3 (IntAct/BioGRID) [PMID 28514442, 33961781].
BBS2 interacts with NRF1 (IntAct/BioGRID) [PMID 32296183]; PAX2 (IntAct/BioGRID) [PMID 18000879]; PCK2 (IntAct/BioGRID) [PMID 27173435]; PCM1 (IntAct) [PMID 17574030, 18000879]; PSME3 (IntAct/BioGRID/HPRD) [PMID 16189514, 25416956, 32296183]; PUDP (BioGRID) [PMID 33961781]; RBFOX1 (IntAct/BioGRID) [PMID 27173435]; RBPMS (IntAct/BioGRID) [PMID 25416956]; SOHLH1 (BioGRID) [PMID 33961781]; SPG11 (BioGRID) [PMID 33961781]; TCP1 (DIP) [PMID 20080638]; TEDC2 (BioGRID) [PMID 33961781]; THBS3 (BioGRID) [PMID 26186194]; TRIM44 (IntAct/BioGRID) [PMID 28514442, 33961781]; TTC8 (IntAct/DIP/BioGRID) [PMID 17574030, 20080638, 22139371, 22500027, 27173435]; UPP1 (BioGRID) [PMID 33961781]; WHAMMP3 (BioGRID) [PMID 33961781].
BBS2 is in a complex with BBIP1 (IntAct/CORUM) [PMID 14681455, 17574030, 19081074, 19549489, 20080638, 22500027 and 2 more]; BBS1 (IntAct/CORUM) [PMID 14681455, 17574030, 19081074, 19549489, 20080638, 22500027 and 2 more]; BBS4 (IntAct/CORUM) [PMID 14681455, 17574030, 19081074, 19549489, 20080638, 22500027 and 2 more]; BBS5 (IntAct/CORUM) [PMID 14681455, 17574030, 19081074, 19549489, 20080638, 22500027 and 2 more]; BBS7 (IntAct/CORUM) [PMID 14681455, 17574030, 19081074, 19549489, 20080638, 22500027 and 2 more]; BBS9 (IntAct/CORUM) [PMID 14681455, 17574030, 19081074, 19549489, 20080638, 22500027 and 2 more]; TTC8 (IntAct/CORUM) [PMID 14681455, 17574030, 19081074, 19549489, 20080638, 22500027 and 2 more].